Gene list: Ketoprofen
Species: Homo sapiens
Database: Harmonizome dataset HMDB Metabolites of Enzymes
Description: An oxo monocarboxylic acid that consists of propionic acid substituted by a 3-benzoylphenyl group at position 2. (Chemical Entities of Biological Interest Ontology, CHEBI_6128)
Link: http://www.hmdb.ca/metabolites/HMDB15144
Set type: metabolite
Association: protein-metabolite associations by manual literature curation
Measurement: association by literature curation

Genes (10):
CYP2C9, SLCO1A2, SLC22A7, ABCC4, SLC22A11, PTGS2, SLC22A6, PTGS1, CYP2C8, CXCR1
